Organism: Homo sapiens
Source: Human Phenotype Ontology gene annotations

Genes with this phenotype in their diseases (13):
- COL1A2 (collagen type I alpha 2 chain): Cardiac-valvular Ehlers-Danlos syndrome (ORPHA:230851, occasional); Ehlers-Danlos syndrome, cardiac valvular type (OMIM:225320)
- PHGDH (phosphoglycerate dehydrogenase): Neu-Laxova syndrome 1 (OMIM:256520)
- HOXD10 (homeobox D10): congenital vertical talus (OMIM:192950)
- TPM2 (tropomyosin 2): arthrogryposis, distal, type 1A (OMIM:108120)
- NALCN (sodium leak channel, non-selective): Congenital limbs-face contractures-hypotonia-developmental delay syndrome (ORPHA:562528, occasional); congenital contractures of the limbs and face, hypotonia, and developmental delay (OMIM:616266, 3/14)
- RNU5B-1 (RNA, U5B small nuclear 1): neurodevelopmental disorder with seizures and joint laxity (OMIM:621302, 1/4)
- EZH2 (enhancer of zeste 2 polycomb repressive complex 2 subunit): Weaver syndrome (OMIM:277590)
- ECEL1 (endothelin converting enzyme like 1): distal arthrogryposis type 5D (OMIM:615065, occasional)
- TNNI2 (troponin I2, fast skeletal type): distal arthrogryposis type 2B1 (OMIM:601680)
- ADAMTSL1 (ADAMTS like 1): Microcephaly-facial dysmorphism-ocular anomalies-multiple congenital anomalies syndrome (ORPHA:521445, frequent)
- RBMX (RNA binding motif protein X-linked): Severe X-linked intellectual disability, Gustavson type (ORPHA:3078, occasional)
- ZEB2 (zinc finger E-box binding homeobox 2): Mowat-Wilson syndrome due to monosomy 2q22 (ORPHA:261537, occasional); Mowat-Wilson syndrome due to a ZEB2 point mutation (ORPHA:261552, occasional)
- ATP6AP2 (ATPase H+ transporting accessory protein 2): X-linked intellectual disability, Hedera type (ORPHA:93952, occasional)

Genes in whose patients this phenotype was looked for and not seen (1):
- MET (MET proto-oncogene, receptor tyrosine kinase): arthrogryposis, distal, IIa 11 (OMIM:620019, 0/12)

Phenotype: Calcaneovalgus deformity
This is a postural deformity in which the foot is positioned up against the tibia. The heel (calcaneus) is positioned downward (that is, the ankle is flexed upward), and the heel is turned outward (valgus).
Identifier: HP:0001848
Synonyms: Calcaneovalgus; Calcaneovalgus Foot; Valgus position of the calcaneus
Parent terms: is a Deformed tarsal bones; is a Abnormality of the calcaneus; is a Hindfoot deformity
